Set: YARS2
Species: Homo sapiens
Database: Enrichr library huMAP
Set type: proteins that physically interact with the named protein or belong to its complex
Resource: http://proteincomplexes.org/

Genes (11):
- TRUB2 (TruB pseudouridine synthase family member 2)
- RCC1L (RCC1 like)
- MRPL32 (mitochondrial ribosomal protein L32)
- MRPL58 (mitochondrial ribosomal protein L58)
- MRPL14 (mitochondrial ribosomal protein L14)
- MRPL50 (mitochondrial ribosomal protein L50)
- MRPL19 (mitochondrial ribosomal protein L19)
- MRPL4 (mitochondrial ribosomal protein L4)
- MRPL13 (mitochondrial ribosomal protein L13)
- MALSU1 (mitochondrial assembly of ribosomal large subunit 1)
- MTERF3 (mitochondrial transcription termination factor 3)
